GO term: RNA 3'-end processing
Species: Mus musculus
Database: Gene Ontology annotations
Description: Any process involved in forming the mature 3' end of an RNA molecule.
Identifier: GO:0031123
Synonyms: RNA 3' end processing
Parent terms: is a RNA processing
Child terms with annotated genes: mitochondrial RNA 3'-end processing (9); mRNA 3'-end processing (44); rRNA 3'-end processing (13); sno(s)RNA 3'-end processing (12); snRNA 3'-end processing (23); tRNA 3'-end processing (9); regulatory ncRNA 3'-end processing (2); co-transcriptional RNA 3'-end processing, cleavage and polyadenylation pathway (9)
Aspect: biological process
Evidence codes: IBA biological aspect of ancestor; IDA direct assay; IEA electronic annotation; ISO sequence orthology; ISS sequence or structural similarity

Genes annotated directly (9):
- Lin28a (lin-28 homolog A): involved in, IEA; ISO
- Lin28b (lin-28 homolog B): involved in, ISS; IEA; ISO
- Papola (poly (A) polymerase alpha): involved in, IEA
- Papolb (poly (A) polymerase beta (testis specific)): involved in, IEA
- Papolg (poly(A) polymerase gamma): involved in, IEA
- Tent4a (terminal nucleotidyltransferase 4A): involved in, IBA
- Tent4b (terminal nucleotidyltransferase 4B): involved in, IBA
- Tut4 (terminal uridylyl transferase 4): involved in, IDA PMID:19701194; IEA; ISO
- Tut7 (terminal uridylyl transferase 7): involved in, ISS; ISO

Further genes annotated to more specific terms (89):
- Angel2 (angel homolog 2)
- Slbp (stem-loop binding protein)
- Lsm11 (U7 snRNP-specific Sm-like protein LSM11)
- Ints11 (integrator complex subunit 11)
- Rprd1a (regulation of nuclear pre-mRNA domain containing 1A)
- Cpsf4l (cleavage and polyadenylation specific factor 4-like)
- Cpsf6 (cleavage and polyadenylation specific factor 6)
- Trmt10c (tRNA methyltransferase 10C, mitochondrial RNase P subunit)
- Tent2 (terminal nucleotidyltransferase 2)
- Exosc9 (exosome component 9)
- Leo1 (Leo1, Paf1/RNA polymerase II complex component)
- Wdr33 (WD repeat domain 33)
- Fbll1 (fibrillarin-like 1)
- Ssu72 (Ssu72 RNA polymerase II CTD phosphatase homolog (yeast))
- Ints14 (integrator complex subunit 14)
- Ints12 (integrator complex subunit 12)
- Rbfox2 (RNA binding protein, fox-1 homolog (C. elegans) 2)
- Lsm10 (U7 snRNP-specific Sm-like protein LSM10)
- Mblac1 (metallo-beta-lactamase domain containing 1)
- Parn (poly(A)-specific ribonuclease (deadenylation nuclease))
- Ythdc1 (YTH domain containing 1)
- Cstf2 (cleavage stimulation factor, 3' pre-RNA subunit 2)
- Exosc2 (exosome component 2)
- Cstf1 (cleavage stimulation factor, 3' pre-RNA, subunit 1)
- Cpsf2 (cleavage and polyadenylation specific factor 2)
- Ints1 (integrator complex subunit 1)
- Ints4 (integrator complex subunit 4)
- Pcf11 (PCF11 cleavage and polyadenylation factor subunit)
- Ints6 (integrator complex subunit 6)
- Nemf (nuclear export mediator factor)
- Angel1 (angel homolog 1)
- Cpsf7 (cleavage and polyadenylation specific factor 7)
- Exosc4 (exosome component 4)
- Cstf3 (cleavage stimulation factor, 3' pre-RNA, subunit 3)
- Pnpt1 (polyribonucleotide nucleotidyltransferase 1)
- Ankzf1 (ankyrin repeat and zinc finger domain containing 1)
- Exosc3 (exosome component 3)
- Exosc5 (exosome component 5)
- Supv3l1 (suppressor of var1, 3-like 1 (S. cerevisiae))
- Exosc7 (exosome component 7)
- Cpsf4 (cleavage and polyadenylation specific factor 4)
- Ints7 (integrator complex subunit 7)
- Trnt1 (tRNA nucleotidyl transferase, CCA-adding, 1)
- Pnldc1 (poly(A)-specific ribonuclease (PARN)-like domain containing 1)
- Rexo5 (RNA exonuclease 5)
- Rprd2 (regulation of nuclear pre-mRNA domain containing 2)
- Eri3 (exoribonuclease 3)
- Ssb (small RNA binding exonuclease protection factor La)
- Eri1 (exoribonuclease 1)
- Cpsf3 (cleavage and polyadenylation specificity factor 3)
- Ncbp2 (nuclear cap binding protein subunit 2)
- Cpsf1 (cleavage and polyadenylation specific factor 1)
- Ints2 (integrator complex subunit 2)
- Exosc1 (exosome component 1)
- Marveld3 (MARVEL (membrane-associating) domain containing 3)
- Zcchc8 (zinc finger, CCHC domain containing 8)
- Exosc6 (exosome component 6)
- Zc3h3 (zinc finger CCCH type containing 3)
- Tut1 (terminal uridylyl transferase 1, U6 snRNA-specific)
- Ints6l (integrator complex subunit 6 like)
- Cstf2t (cleavage stimulation factor, 3' pre-RNA subunit 2, tau)
- Exosc8 (exosome component 8)
- Usb1 (U6 snRNA biogenesis 1)
- Dkc1 (dyskeratosis congenita 1, dyskerin)
- Rexo1 (REX1, RNA exonuclease 1)
- Paf1 (Paf1, RNA polymerase II complex component)
- Toe1 (target of EGR1, member 1 (nuclear))
- Ncbp1 (nuclear cap binding protein subunit 1)
- Exosc10 (exosome component 10)
- Nudt21 (nudix hydrolase 21)
- Clp1 (CLP1, cleavage and polyadenylation factor I subunit)
- Ints9 (integrator complex subunit 9)
- Rps21 (ribosomal protein S21)
- Hsd17b10 (hydroxysteroid (17-beta) dehydrogenase 10)
- Rprd1b (regulation of nuclear pre-mRNA domain containing 1B)
- Fip1l1 (factor interacting with PAPOLA and CPSF1)
- Eri2 (exoribonuclease 2)
- Cdc73 (cell division cycle 73, Paf1/RNA polymerase II complex component)
- Elac1 (elaC ribonuclease Z 1)
- Ints5 (integrator complex subunit 5)
- Gm14010 (predicted gene 14010)
- Sympk (symplekin)
- Ints8 (integrator complex subunit 8)
- Larp7 (La ribonucleoprotein 7, transcriptional regulator)
- Fbl (fibrillarin)
- Ptcd1 (pentatricopeptide repeat domain 1)
- Mtpap (mitochondrial poly(A) polymerase)
- Zfp473 (zinc finger protein 473)
- Elac2 (elaC ribonuclease Z 2)
